Organism: Xenopus tropicalis
Source: Alliance of Genome Resources disease annotations (part 1 of 2)
Evidence codes: IEA electronic annotation

Associated genes (555):
- aacs: marker via orthology, IEA based on Aacs (Rno)
- abca1 (ATP binding cassette subfamily A member 1): implicated via orthology, IEA based on ABCA1 (Hsa) | marker via orthology, IEA based on Abca1 (Rno)
- abcg5: marker via orthology, IEA based on Abcg5 (Rno)
- abcg8: implicated via orthology, IEA based on ABCG8 (Hsa)
- abhd4: implicated via orthology, IEA based on puml (Dme)
- abhd5 (abhydrolase domain containing 5): implicated via orthology, IEA based on puml (Dme)
- acacb: marker via orthology, IEA based on Acacb (Rno)
- acat1 (acetyl-CoA acetyltransferase 1): implicated via orthology, IEA based on kat-1 (Cel)
- ace: implicated via orthology, IEA based on ACE (Hsa) | marker via orthology, IEA based on Ace (Rno)
- acox1 (acyl-CoA oxidase 1, palmitoyl): marker via orthology, IEA based on Acox1 (Rno)
- acp1: implicated via orthology, IEA based on ACP1 (Hsa)
- acsl1: marker via orthology, IEA based on ACSL1 (Hsa), Acsl1 (Rno)
- ada: marker via orthology, IEA based on ADA (Hsa)
- ada.2: marker via orthology, IEA based on ADA (Hsa)
- adamts20: implicated via orthology, IEA based on gon-1 (Cel)
- adamts4: implicated via orthology, IEA based on gon-1 (Cel)
- adamts5: implicated via orthology, IEA based on gon-1 (Cel)
- adamts8: implicated via orthology, IEA based on gon-1 (Cel)
- adamts9: implicated via orthology, IEA based on gon-1 (Cel)
- adarb1: implicated via orthology, IEA based on Adarb1 (Rno)
- adipoq: marker via orthology, IEA based on ADIPOQ (Hsa), Adipoq (Rno)
- adipor1: marker via orthology, IEA based on ADIPOR1 (Hsa), Adipor1 (Rno)
- adipor2: marker via orthology, IEA based on Adipor2 (Rno)
- adm: marker via orthology, IEA based on ADM (Hsa)
- adora1: marker via orthology, IEA based on ADORA1 (Hsa)
- adra2b: implicated via orthology, IEA based on ADRA2B (Hsa)
- adrb2: implicated via orthology, IEA based on ADRB2 (Hsa)
- aff4: implicated via orthology, IEA based on AFF4 (Hsa)
- agrp: implicated via orthology, IEA based on AGRP (Hsa) | marker via orthology, IEA based on AGRP (Hsa), Agrp (Rno)
- agt: implicated via orthology, IEA based on AGT (Hsa)
- ahi1: marker via orthology, IEA based on AHI1 (Hsa)
- ahsg: marker via orthology, IEA based on AHSG (Hsa)
- ak1: marker via orthology, IEA based on AK1 (Hsa)
- akr1c2: marker via orthology, IEA based on AKR1C1 (Hsa), AKR1C2 (Hsa)
- akr1c3: marker via orthology, IEA based on AKR1C1 (Hsa), AKR1C2 (Hsa)
- akr1c4: marker via orthology, IEA based on AKR1C1 (Hsa), AKR1C2 (Hsa)
- akt2 (v-akt murine thymoma viral oncogene homolog 2): marker via orthology, IEA based on AKT2 (Hsa), Akt2 (Rno)
- aldh1a2: implicated via orthology, IEA based on alh-1 (Cel)
- aldh1b1: implicated via orthology, IEA based on alh-1 (Cel)
- aldh2: implicated via orthology, IEA based on alh-1 (Cel)
- alms1: implicated via orthology, IEA based on Alms1 (Mmu)
- alox5ap: marker via orthology, IEA based on ALOX5AP (Hsa)
- amh: marker via orthology, IEA based on AMH (Hsa)
- angptl6: implicated via orthology, IEA based on Angptl6 (Mmu)
- aoc2 (amine oxidase, copper containing 2): implicated via orthology, IEA based on Aoc3 (Rno)
- aoc3 (amine oxidase, copper containing 3): implicated via orthology, IEA based on Aoc3 (Rno)
- apcs.2: marker via orthology, IEA based on Crp (Rno); IEA based on CRP (Hsa)
- apcs.3: marker via orthology, IEA based on Crp (Rno); IEA based on CRP (Hsa)
- apln: marker via orthology, IEA based on Apln (Rno)
- apoa1: marker via orthology, IEA based on APOA1 (Hsa)
- apob: marker via orthology, IEA based on APOB (Hsa)
- apoc1: implicated via orthology, IEA based on APOC1 (Hsa)
- apoe (apolipoprotein E): marker via orthology, IEA based on APOE (Hsa)
- app: marker via orthology, IEA based on APP (Hsa)
- ar: implicated via orthology, IEA based on AR (Hsa); IEA based on Ar (Mmu)
- atp4b: implicated via orthology, IEA based on Atp4b (Rno)
- atp5f1b: implicated via orthology, IEA based on Atp5f1b (Rno)
- atp5f1c: marker via orthology, IEA based on ATP5F1C (Hsa)
- atp5f1d: implicated via orthology, IEA based on Atp5f1d (Rno)
- azgp1 (provisional): implicated via orthology, IEA based on HFE (Hsa)
- b2m: marker via orthology, IEA based on B2M (Hsa)
- bad (BCL2 associated agonist of cell death): marker via orthology, IEA based on Bad (Rno)
- bbs1: implicated via orthology, IEA based on BBS1 (Hsa), Bbs1 (Mmu), bbs-1 (Cel)
- bbs2: implicated via orthology, IEA based on BBS2 (Hsa)
- bbs4 (Bardet-Biedl syndrome 4): implicated via orthology, IEA based on Bbs4 (Mmu); IEA based on BBS4 (Hsa)
- bcl2: marker via orthology, IEA based on Bcl2 (Rno)
- bdnf: marker via orthology, IEA based on BDNF (Hsa)
- bmp5 (bone morphogenetic protein 5): implicated via orthology, IEA based on gbb (Dme)
- bmp6 (bone morphogenetic protein 6): implicated via orthology, IEA based on gbb (Dme)
- bmp7: implicated via orthology, IEA based on gbb (Dme)
- bmp7.2: implicated via orthology, IEA based on gbb (Dme)
- bmp8: implicated via orthology, IEA based on gbb (Dme)
- bnip3: marker via orthology, IEA based on Bnip3 (Rno)
- bpi (bactericidal permeability increasing protein (provisional)): implicated via orthology, IEA based on Lbp (Rno)
- bpi5: implicated via orthology, IEA based on Lbp (Rno)
- bpil (bactericidal permeability increasing protein like): marker via orthology, IEA based on LBP (Hsa) | implicated via orthology, IEA based on Lbp (Rno)
- c3: implicated via orthology, IEA based on C3 (Rno)
- c5ar1: implicated via orthology, IEA based on C5ar1 (Rno)
- ca3: marker via orthology, IEA based on Ca3 (Rno)
- cadm2: implicated via orthology, IEA based on CADM2 (Hsa)
- canx: marker via orthology, IEA based on CANX (Hsa)
- capn1: implicated via orthology, IEA based on CalpA (Dme)
- capn10: implicated via orthology, IEA based on CAPN10 (Hsa)
- capn11: implicated via orthology, IEA based on CalpA (Dme)
- capn2: implicated via orthology, IEA based on CalpA (Dme)
- capn3: implicated via orthology, IEA based on CalpA (Dme)
- capn8: implicated via orthology, IEA based on CalpA (Dme)
- capn8.3: implicated via orthology, IEA based on CalpA (Dme)
- capn9: implicated via orthology, IEA based on CalpA (Dme)
- cartpt: implicated via orthology, IEA based on CARTPT (Hsa) | marker via orthology, IEA based on Cartpt (Rno)
- cav1: marker via orthology, IEA based on Cav1 (Rno)
- cav2: marker via orthology, IEA based on Cav2 (Rno)
- cckar: implicated via orthology, IEA based on CCKAR (Hsa), Cckar (Rno)
- ccl14: marker via orthology, IEA based on Ccl4 (Rno)
- ccl4: marker via orthology, IEA based on Ccl4 (Rno)
- ccl5: marker via orthology, IEA based on Ccl5 (Rno)
- ccr2: marker via orthology, IEA based on CCR3 (Hsa)
- cd36: marker via orthology, IEA based on Cd36 (Rno)
- cd36l (CD36 molecule (thrombospondin receptor)-like): marker via orthology, IEA based on Cd36 (Rno)
- cd40: implicated via orthology, IEA based on Cd40 (Rno)
- cd40lg: marker via orthology, IEA based on CD40LG (Hsa)
- cdk4 (cyclin-dependent kinase 4): implicated via orthology, IEA based on CDK4 (Hsa)
- cdkn1b (cyclin-dependent kinase inhibitor 1B (p27, Kip1)): marker via orthology, IEA based on Cdkn1b (Rno)
- cfd: marker via orthology, IEA based on CFD (Hsa), Cfd (Rno)
- cidea: implicated via orthology, IEA based on CIDEA (Hsa)
- cnr1: marker via orthology, IEA based on Cnr1 (Rno) | implicated via orthology, IEA based on CNR1 (Hsa), Cnr1 (Rno)
- cntf: implicated via orthology, IEA based on CNTF (Hsa)
- col1a1: marker via orthology, IEA based on Col1a1 (Rno)
- col3a1: marker via orthology, IEA based on Col3a1 (Rno)
- col4a1: marker via orthology, IEA based on Col4a1 (Rno)
- comt: implicated via orthology, IEA based on COMT (Hsa)
- comt.2: implicated via orthology, IEA based on COMT (Hsa)
- coro7: implicated via orthology, IEA based on pod1 (Dme)
- cpb2: marker via orthology, IEA based on CPB2 (Hsa)
- cpe: implicated via orthology, IEA based on CPE (Hsa), Cpe (Mmu)
- cps1: marker via orthology, IEA based on Cps1 (Rno)
- cpt1a: marker via orthology, IEA based on Cpt1a (Rno)
- crh: implicated via orthology, IEA based on CRH (Hsa), Crh (Rno)
- crh.2: implicated via orthology, IEA based on CRH (Hsa), Crh (Rno)
- crhbp: marker via orthology, IEA based on Crhbp (Rno)
- crhr1.2: implicated via orthology, IEA based on CRHR1 (Hsa)
- crp.1: marker via orthology, IEA based on CRP (Hsa); IEA based on Crp (Rno)
- crp.2: marker via orthology, IEA based on Crp (Rno); IEA based on CRP (Hsa)
- cst8: marker via orthology, IEA based on CST3 (Hsa), Cst3 (Rno)
- ctnnb1: implicated via orthology, IEA based on arm (Dme)
- ctsc: marker via orthology, IEA based on Ctsc (Rno)
- cyp27b1: implicated via orthology, IEA based on CYP27B1 (Hsa)
- cyp2a6.10: marker via orthology, IEA based on Cyp2b1 (Rno)
- cyp2a6.2: marker via orthology, IEA based on Cyp2b1 (Rno)
- cyp2a6.3: marker via orthology, IEA based on Cyp2b1 (Rno)
- cyp2a6.5 (cytochrome P450 family 2 subfamily A member 6 gene 5): marker via orthology, IEA based on Cyp2b1 (Rno)
- cyp2a6.7: marker via orthology, IEA based on Cyp2b1 (Rno)
- cyp2a6.8: marker via orthology, IEA based on Cyp2b1 (Rno)
- cyp2a6.9: marker via orthology, IEA based on Cyp2b1 (Rno)
- cyp2r1 (cytochrome P450 family 2 subfamily R member 1): implicated via orthology, IEA based on CYP2R1 (Hsa)
- dchs1: implicated via orthology, IEA based on ds (Dme)
- dchs2: implicated via orthology, IEA based on ds (Dme)
- dcn: marker via orthology, IEA based on Dcn (Rno)
- degs1: implicated via orthology, IEA based on ifc (Dme)
- degs2: implicated via orthology, IEA based on ifc (Dme)
- degs3: implicated via orthology, IEA based on ifc (Dme)
- dgat1: implicated via orthology, IEA based on DGAT1 (Hsa)
- dhx33 (DEAH-box helicase 33): implicated via orthology, IEA based on let-355 (Cel)
- dio2: implicated via orthology, IEA based on DIO2 (Hsa)
- dmbt1l: marker via orthology, IEA based on CD163 (Hsa)
- dnah10 (dynein axonemal heavy chain 10): implicated via orthology, IEA based on Dhc98D (Dme)
- dnajc27 (DnaJ heat shock protein family (Hsp40) member C27): implicated via orthology, IEA based on ADCY3 (Hsa)
- drd1: marker via orthology, IEA based on Drd1 (Rno)
- drd2: marker via orthology, IEA based on Drd2 (Rno) | implicated via orthology, IEA based on DRD2 (Hsa)
- drd4: marker via orthology, IEA based on Drd4 (Rno)
- edn1: implicated via orthology, IEA based on EDN1 (Hsa)
- ehd1: marker via orthology, IEA based on Ehd1 (Rno)
- eif6: implicated via orthology, IEA based on eif-6 (Cel)
- enpp1: implicated via orthology, IEA based on ENPP1 (Hsa)
- esr1: implicated via orthology, IEA based on Esr1 (Rno)
- esr2 (estrogen receptor 2): implicated via orthology, IEA based on Esr2 (Rno)
- esrra: implicated via orthology, IEA based on ESRRA (Hsa)
- etv1: implicated via orthology, IEA based on Ets96B (Dme)
- etv4: implicated via orthology, IEA based on Ets96B (Dme)
- f2: implicated via orthology, IEA based on F2 (Rno) | marker via orthology, IEA based on F2 (Hsa)
- f7: implicated via orthology, IEA based on F7 (Hsa)
- faah.2: implicated via orthology, IEA based on FAAH (Hsa)
- fabp2 (fatty acid binding protein 2): implicated via orthology, IEA based on FABP2 (Hsa)
- fabp3: marker via orthology, IEA based on FABP3 (Hsa)
- fadd: marker via orthology, IEA based on Fadd (Rno)
- fads1: marker via orthology, IEA based on Fads1 (Rno)
- fam120a: implicated via orthology, IEA based on FAM120A (Hsa)
- fasn: marker via orthology, IEA based on FASN (Hsa)
- fat4: implicated via orthology, IEA based on ft (Dme)
- fgfr1: marker via orthology, IEA based on FGFR1 (Hsa), Fgfr1 (Rno)
- fgg: marker via orthology, IEA based on Fgg (Rno)
- fjx1: implicated via orthology, IEA based on fj (Dme)
- flii: implicated via orthology, IEA based on fliI (Dme)
- foxc2: implicated via orthology, IEA based on FOXC2 (Hsa)
- foxo3: marker via orthology, IEA based on Foxo3 (Rno)
- fto: marker via orthology, IEA based on Fto (Rno) | implicated via orthology, IEA based on FTO (Hsa)
- g6pd: marker via orthology, IEA based on G6pd (Rno)
- gabra6 (gamma-aminobutyric acid (GABA) A receptor, alpha 6): implicated via orthology, IEA based on Gabra6 (Rno)
- gal.2: marker via orthology, IEA based on GAL (Hsa)
- galr1: implicated via orthology, IEA based on GALR1 (Hsa)
- gapdh: marker via orthology, IEA based on Gapdh (Rno)
- gck: implicated via orthology, IEA based on Gck (Rno)
- gckr: implicated via orthology, IEA based on GCKR (Hsa)
- gfpt1: implicated via orthology, IEA based on GFPT1 (Hsa)
- ghrl (ghrelin): implicated via orthology, IEA based on GHRL (Hsa)
- ghsr: implicated via orthology, IEA based on GHSR (Hsa)
- gip: implicated via orthology, IEA based on GIP (Hsa) | marker via orthology, IEA based on GIP (Hsa), Gip (Rno)
- gipr: marker via orthology, IEA based on GIPR (Hsa)
- gja5: marker via orthology, IEA based on Gja5 (Rno)
- glp1r: implicated via orthology, IEA based on GLP1R (Hsa) | marker via orthology, IEA based on Glp1r (Rno)
- glrx: marker via orthology, IEA based on Glrx (Rno)
- gna14: implicated via orthology, IEA based on Gαq (Dme)
- gnaq: implicated via orthology, IEA based on Gαq (Dme)
- gng10: implicated via orthology, IEA based on Gγ1 (Dme)
- gng12: implicated via orthology, IEA based on Gγ1 (Dme)
- gng2: implicated via orthology, IEA based on Gγ1 (Dme)
- gng3: implicated via orthology, IEA based on Gγ1 (Dme)
- gng4: implicated via orthology, IEA based on Gγ1 (Dme)
- gng5: implicated via orthology, IEA based on Gγ1 (Dme)
- gng7: implicated via orthology, IEA based on Gγ1 (Dme)
- gngt2: implicated via orthology, IEA based on Gγ1 (Dme)
- gnl3: implicated via orthology, IEA based on nst-1 (Cel)
- gnl3l: implicated via orthology, IEA based on nst-1 (Cel)
- gnrhr: implicated via orthology, IEA based on AkhR (Dme)
- gnrhr2/nmi: implicated via orthology, IEA based on AkhR (Dme)
- gorasp1: implicated via orthology, IEA based on Grasp65 (Dme)
- gorasp2: implicated via orthology, IEA based on Grasp65 (Dme)
- got2: marker via orthology, IEA based on Got2 (Rno)
- gpam: marker via orthology, IEA based on Gpam (Rno)
- gpx1: marker via orthology, IEA based on Gpx1 (Rno)
- gpx3: marker via orthology, IEA based on Gpx3 (Rno)
- gstm1: implicated via orthology, IEA based on gst-10 (Cel)
- gucy2c: implicated via orthology, IEA based on Gucy2c (Mmu)
- hadh: marker via orthology, IEA based on Hadh (Rno)
- hcrt: marker via orthology, IEA based on HCRT (Hsa), Hcrt (Rno)
- hdac4 (histone deacetylase 4): marker via orthology, IEA based on HDAC4 (Hsa)
- hdac6: implicated via orthology, IEA based on HDAC6 (Dme)
- hgf: marker via orthology, IEA based on HGF (Hsa)
- hif1a: marker via orthology, IEA based on HIF1A (Hsa)
- hk1: implicated via orthology, IEA based on Hk1 (Rno); IEA based on HK1 (Hsa)
- hkdc1: marker via orthology, IEA based on Hk2 (Rno) | implicated via orthology, IEA based on HK2 (Hsa)
- hnf4a: implicated via orthology, IEA based on nhr-49 (Cel)
- hnf4b: implicated via orthology, IEA based on nhr-49 (Cel)
- hrh3: implicated via orthology, IEA based on Hrh3 (Rno)
- hsd11b1: implicated via orthology, IEA based on Hsd11b1 (Rno) | marker via orthology, IEA based on HSD11B1 (Hsa)
- hsd11b2: marker via orthology, IEA based on Hsd11b2 (Rno) | implicated via orthology, IEA based on HSD11B2 (Hsa)
- hsd17b12: implicated via orthology, IEA based on let-767 (Cel)
- hsd17b4 (hydroxysteroid (17-beta) dehydrogenase 4): implicated via orthology, IEA based on dhs-28 (Cel)
- hsp70: implicated via orthology, IEA based on HSPA1B (Hsa)
- hspa1b: implicated via orthology, IEA based on HSPA1B (Hsa)
- hspa1l: implicated via orthology, IEA based on HSPA1B (Hsa)
- htr1b: marker via orthology, IEA based on Htr1b (Rno)
- htr2a: implicated via orthology, IEA based on HTR2A (Hsa)
- htr2c: implicated via orthology, IEA based on HTR2C (Hsa)
- ifng: marker via orthology, IEA based on Ifng (Rno)
- igf1r: marker via orthology, IEA based on Igf1r (Rno)
- igfbp2: implicated via orthology, IEA based on IGFBP2 (Hsa)
- il10: marker via orthology, IEA based on IL10 (Hsa), Il10 (Rno)
- il18 (interleukin 18 gene 1): marker via orthology, IEA based on Il18 (Rno)
- il1b (interleukin 1 beta): marker via orthology, IEA based on IL1B (Hsa), Il1b (Rno)
- il6 (interleukin 6): implicated via orthology, IEA based on IL6 (Hsa) | marker via orthology, IEA based on Il6 (Rno); IEA based on IL6 (Hsa), Il6 (Rno)
- il6r: implicated via orthology, IEA based on IL6R (Hsa) | marker via orthology, IEA based on IL6R (Hsa)
- inpp5e (inositol polyphosphate-5-phosphatase E): marker via orthology, IEA based on Inpp5e (Rno)
- inppl1a: implicated via orthology, IEA based on INPPL1 (Hsa)
- ins: implicated via orthology, IEA based on INS (Hsa)
- insig1: marker via orthology, IEA based on Insig1 (Rno)
- insr: implicated via orthology, IEA based on INSR (Hsa)
- irs1: implicated via orthology, IEA based on Irs1 (Rno)
- itgad: marker via orthology, IEA based on ITGAM (Hsa)
- itih4: marker via orthology, IEA based on Itih4 (Rno)
- itpr1: implicated via orthology, IEA based on Itpr (Dme)
- itpr2: implicated via orthology, IEA based on Itpr (Dme)
- itpr3 (inositol 1,4,5-trisphosphate receptor, type 3): implicated via orthology, IEA based on Itpr (Dme)
- jak2: marker via orthology, IEA based on JAK2 (Hsa), Jak2 (Rno)
- jup: implicated via orthology, IEA based on arm (Dme)
- kat5: implicated via orthology, IEA based on mys-1 (Cel)
- kdm3a: implicated via orthology, IEA based on Kdm3a (Mmu)
- lef1: implicated via orthology, IEA based on pop-1 (Cel)
- lep: marker via orthology, IEA based on LEP (Hsa), Lep (Rno) | implicated via orthology, IEA based on LEP (Hsa), Lep (Mmu), Lep (Rno)
- lepr: implicated via orthology, IEA based on Lepr (Rno); IEA based on LEPR (Hsa); IEA based on LEPR (Hsa), Lepr (Mmu), Lepr (Rno)
- lipc (lipase C, hepatic type): implicated via orthology, IEA based on Lipc (Rno) | marker via orthology, IEA based on LIPC (Hsa)
- lipe: marker via orthology, IEA based on Lipe (Rno)
- lipg: marker via orthology, IEA based on LIPG (Hsa)
- LOC100135405: implicated via orthology, IEA based on COMT (Hsa)
- LOC100486017: implicated via orthology, IEA based on Pnlip (Rno)
- LOC100486161: implicated via orthology, IEA based on Pnlip (Rno)
- LOC100487769: marker via orthology, IEA based on Crp (Rno)
- LOC100488279: implicated via orthology, IEA based on Pnlip (Rno)
- LOC100489587: marker via orthology, IEA based on Crp (Rno)
- LOC100489659: marker via orthology, IEA based on Crp (Rno)
- LOC100489750: marker via orthology, IEA based on Crp (Rno)
- LOC100490385: implicated via orthology, IEA based on gst-10 (Cel)
- LOC100490728 (major histocompatibility complex class I-related gene protein-like): implicated via orthology, IEA based on HFE (Hsa) | marker via orthology, IEA based on AZGP1 (Hsa)
- LOC100490829: marker via orthology, IEA based on Crp (Rno)
- LOC100490887: marker via orthology, IEA based on Nnt (Rno)
- LOC100491968: implicated via orthology, IEA based on C3 (Rno)
- LOC100492134: implicated via orthology, IEA based on C3 (Rno)
- LOC100492966 (A.superbus venom factor 1): implicated via orthology, IEA based on C3 (Rno)
- LOC100494522: marker via orthology, IEA based on AKR1C1 (Hsa), AKR1C2 (Hsa)
- LOC100494645: marker via orthology, IEA based on Crp (Rno)
- LOC100494743: marker via orthology, IEA based on ICAM1 (Hsa), Icam1 (Rno)
- LOC100494903: marker via orthology, IEA based on ICAM1 (Hsa), Icam1 (Rno)
- LOC100495918: implicated via orthology, IEA based on NPPB (Hsa)
- LOC100495980: implicated via orthology, IEA based on CalpA (Dme)
- LOC100496716: marker via orthology, IEA based on Il18 (Rno)
- LOC100497196: marker via orthology, IEA based on PRL (Hsa)
- LOC100497748 (thrombomodulin): marker via orthology, IEA based on THBD (Hsa)
- LOC100497762: implicated via orthology, IEA based on C3 (Rno)
- LOC100497914: implicated via orthology, IEA based on C3 (Rno)
- LOC100498019: marker via orthology, IEA based on PRL (Hsa)
- LOC100498119: implicated via orthology, IEA based on OLFM4 (Hsa)
- LOC100498318: marker via orthology, IEA based on CST3 (Hsa)
- LOC101730384: implicated via orthology, IEA based on Stim (Dme)
- LOC101730495: marker via orthology, IEA based on Crp (Rno)

Disease: obesity
An overnutrition that is characterized by excess body fat, traditionally defined as an elevated ratio of weight to height (specifically 30 kilograms per meter squared), has material basis in a multifactorial etiology related to excess nutrition intake, decreased caloric utilization, and genetic susceptibility, and possibly medications and certain disorders of metabolism, endocrine function, and mental illness.
Identifier: DOID:9970
Synonyms: obesity disorder
Parent terms: is a overnutrition; is a Overweight
Child terms with annotated genes: Borjeson-Forssman-Lehmann syndrome (1); early-onset obesity, adrenal insufficiency, and red hair (1); MEHMO syndrome (1); Wilson-Turner syndrome (2); Clark-Baraitser syndrome (1); Cohen syndrome (3); proprotein convertase 1/3 deficiency (1); morbid obesity (24); Prader-Willi syndrome (7); Abdominal Obesity (26)
